# Conjunctival cells, Cornea

Organism: Homo sapiens
Source: singleCellBase
Tissue: Cornea

Markers, PMID 33388438 (3):
KRT7, KRT4, KRT13

Papers: Single-cell transcriptomics identifies limbal stem cell population and cell types mapping its differentiation trajectory in limbal basal epithelium of Human cornea
